Organism: Mus musculus
Source: Alliance of Genome Resources curated wild-type expression
Aspect: anatomical structure

Genes expressed here (20):
- Alx4 (aristaless-like homeobox 4): (TS23, RNA in situ) PMID:14512019
- Anxa1 (annexin A1): (TS23, immunohistochemistry) PMID:8719346
- Anxa2 (annexin A2): (TS23, immunohistochemistry) PMID:8719346
- Anxa4 (annexin A4): (TS23, immunohistochemistry) PMID:8719346
- Anxa5 (annexin A5): (TS23, immunohistochemistry) PMID:8719346
- Bmp4 (bone morphogenetic protein 4): (TS23, RNA in situ) PMID:14512019
- Bmp7 (bone morphogenetic protein 7): (TS23, RNA in situ) PMID:14512019
- Col10a1 (collagen, type X, alpha 1): (TS24, immunohistochemistry) PMID:24419316; (TS23, RNA in situ) PMID:20515681; 2 more
- Col1a1 (collagen, type I, alpha 1): (TS24, RNA in situ) PMID:20515681
- Col2a1 (collagen, type II, alpha 1): (TS22, RNA in situ) PMID:29322554; (TS22, RNA in situ) PMID:18680740
- Edil3 (EGF-like repeats and discoidin I-like domains 3): (TS22, knock-in reporter) PMID:27505251
- Foxc1 (forkhead box C1): (TS22, RNA in situ) PMID:29322554
- H4c3 (H4 clustered histone 3): (TS23, RNA in situ) PMID:20515681; (TS22, RNA in situ) PMID:20515681
- M6pr (mannose-6-phosphate receptor, cation dependent): (TS25, RNA in situ) PMID:1319896
- Mgp (matrix Gla protein): (TS25, RNA in situ) PMID:7754814
- Pcna (proliferating cell nuclear antigen): (TS26, immunohistochemistry) PMID:35101837; (TS22, immunohistochemistry) PMID:35101837
- Runx1 (runt related transcription factor 1): (TS22, RNA in situ) PMID:7647375
- Runx2 (runt related transcription factor 2): (TS22, immunohistochemistry) PMID:35101837; (TS23, RNA in situ) PMID:14512019
- Six2 (sine oculis-related homeobox 2): (TS22, RNA in situ) PMID:20515681
- Sts (steroid sulfatase): (TS22, RNA in situ) PMID:9348204

Further genes annotated to more specific terms (20):
Adhfe1, Arsi, Bmp2, Col24a1, Cthrc1, Esr1, Fancc, Gal, Lgals3, Matn4, Mecp2, Mmp13, Noa1, Ofcc1, Ptp4a1, Scube3, Serpine2, Stc1, Sulf2, Tbx15

Structure: chondrocranium cartilage condensation
Identifier: EMAPA:32802
Parent terms: is a cartilage condensation; part of chondrocranium
Child terms with annotated genes: basioccipital cartilage condensation (12); basisphenoid cartilage condensation (12); exoccipital cartilage condensation (1); supraoccipital cartilage condensation (2)
